regulation of osteoclast development
Rattus norvegicus, Gene Ontology annotations

Any process that modulates the frequency, rate or extent of osteoclast development.

Identifier: GO:2001204
Synonyms: regulation of osteoclast cell development
Parent terms: is a regulation of hemopoiesis
Regulates: regulates osteoclast development
Child terms with annotated genes: negative regulation of osteoclast development (4); positive regulation of osteoclast development (5)
Aspect: biological process
Evidence codes: IBA biological aspect of ancestor; ISO sequence orthology; ISS sequence or structural similarity

Genes annotated directly (3):
- Notch2 (notch receptor 2): involved in, ISS; ISO
- Tyrobp (transmembrane immune signaling adaptor Tyrobp): acts upstream of or within, ISO
- Siglec15 (sialic acid binding Ig-like lectin 15): involved in, IBA

Further genes annotated to more specific terms (8):
Fbxw7 Tnfsf11 Fbn1 Tjp2 Cldn18 Slc9b2 Ninj1 Gpr68
